normal cellular dNTP level
Schizosaccharomyces pombe, PomBase single-locus phenotype annotations

A cell phenotype observed in the vegetative growth phase of the life cycle in which the amount of one or more 2'-deoxyribonucleoside triphosphates (dNTPs) measured in a cell is normal (i.e. indistinguishable from wild type).

Identifier: FYPO:0005753
Synonyms: normal cellular dNTP level during vegetative growth
Parent terms: is a normal level of substance in cell during vegetative growth

Genes whose perturbation gives this phenotype (2):
- cdc20 (DNA polymerase epsilon catalytic subunit Cdc20): cdc20-D276A,E278A (amino_acid_mutation, Not assayed or wild type, Substance quantification) PMID:34228709; cdc20-P287R (amino_acid_mutation, Not assayed or wild type, Substance quantification) PMID:34228709
- spd2 (ribonucleotide reductase (RNR) inhibitor family): spd2delta (deletion, Substance quantification) PMID:24652833
